methylenetetrahydrofolate dehydrogenase (NAD+) activity
Gallus gallus, Gene Ontology annotations

Catalysis of the reaction: (6R)-5,10-methylene-5,6,7,8-tetrahydrofolate + NAD+ = (6R)-5,10-methenyltetrahydrofolate + NADH.

Identifier: GO:0004487
Parent terms: is a oxidoreductase activity, acting on the CH-NH group of donors, NAD or NADP as acceptor
Aspect: molecular function
Evidence codes: IBA biological aspect of ancestor; IEA electronic annotation; ISS sequence or structural similarity

Genes annotated directly (1):
- MTHFD2 (methylenetetrahydrofolate dehydrogenase (NADP+ dependent) 2, methenyltetrahydrofolate cyclohydrolase): enables, IEA; IBA; ISS
